Compound: PD201354
Species: Homo sapiens
Database: Probes & Drugs

Targets (7):
- SLC6A4 (solute carrier family 6 member 4): cellular pActivity 7.52
- HTR1A (5-hydroxytryptamine receptor 1A): biochemical pActivity 10.16; cellular pActivity 9.69
- HTR1B (5-hydroxytryptamine receptor 1B): biochemical pActivity 8.49; cellular pActivity 8.93
- KCNH2 (potassium voltage-gated channel subfamily H member 2): biochemical pActivity 4.5
- CYP3A4 (cytochrome P450 family 3 subfamily A member 4): biochemical pActivity 4.06
- ADRA1A (adrenoceptor alpha 1A): biochemical pActivity 8.56
- HTR1D (5-hydroxytryptamine receptor 1D): cellular pActivity 9.8
